Joubert syndrome
Homo sapiens, Rat Genome Database disease ontology annotations

A ciliopathy that is characterized by congenital malformation of the brainstem and agenesis or hypoplasia of the cerebellar vermis leading to an abnormal respiratory pattern, nystagmus, hypotonia, ataxia, and delay in achieving motor milestones.

Identifier: DOID:0050777
Synonyms: JBTS; Joubert syndrome and related disorders
Parent terms: is a ciliopathy; is a cerebellar disease
Child terms with annotated genes: Joubert syndrome with orofaciodigital defect (2); Meckel syndrome 10 (1); Joubert syndrome 35 (1); Joubert syndrome 36 (3); Joubert syndrome 37 (1); Joubert syndrome 38 (1); Joubert syndrome 39 (1); Joubert syndrome 40 (1); Joubert syndrome 30 (1); Joubert syndrome 31 (1); Joubert syndrome 32 (1); Joubert syndrome 33 (1); Joubert syndrome 1 (34); Joubert syndrome 10 (3); Joubert syndrome 13 (1); Joubert syndrome 14 (1); Joubert syndrome 15 (1); Joubert Syndrome 16 (1); Joubert Syndrome 17 (3); Joubert Syndrome 18 (1); Joubert Syndrome 2 (1); Joubert syndrome 20 (2); Joubert syndrome 21 (1); Joubert syndrome 22 (1); Joubert syndrome 23 (1); Joubert syndrome 24 (1); Joubert syndrome 25 (1); Joubert Syndrome 26 (1); Joubert Syndrome 27 (1); Joubert Syndrome 28 (1); Joubert syndrome 3 (1); Joubert syndrome 4 (3); Joubert syndrome 5 (1); Joubert syndrome 6 (2); Joubert syndrome 7 (3); Joubert syndrome 8 (1); Joubert syndrome 9 (4); nephronophthisis 12 (1); nephronophthisis 14 (1); Joubert Syndrome 12 (1)
Evidence codes: IAGP association of genotype and phenotype; ISS sequence or structural similarity

Genes annotated directly (40):
- TOGARAM1 (TOG array regulator of axonemal microtubules 1): IAGP from ClinVar PMID:25741868; IAGP from ClinVar PMID:32453716
- RPGRIP1L (RPGRIP1 like): IAGP from ClinVar; IAGP from ClinVar PMID:16199547; IAGP from ClinVar PMID:17558407; 13 more
- CAMSAP1 (calmodulin regulated spectrin associated protein 1): IAGP from ClinVar PMID:16025100
- CEP290 (centrosomal protein 290): IAGP from ClinVar; IAGP from ClinVar PMID:16199547; IAGP from ClinVar PMID:16682970; 11 more
- PDPR (pyruvate dehydrogenase phosphatase regulatory subunit): IAGP from ClinVar PMID:27894351
- NPHP1 (nephrocystin 1): IAGP from ClinVar; IAGP from ClinVar PMID:16199547; IAGP from ClinVar PMID:23559409; 5 more
- NPHP3 (nephrocystin 3): IAGP from ClinVar; IAGP from ClinVar PMID:18371931; IAGP from ClinVar PMID:23559409
- KIAA0753 (KIAA0753): IAGP from ClinVar PMID:29138412
- ARMC9 (armadillo repeat containing 9): IAGP from ClinVar; IAGP from ClinVar PMID:25741868; IAGP from ClinVar PMID:28492532; 1 more
- TMEM67 (transmembrane protein 67): IAGP from ClinVar; IAGP from ClinVar PMID:16199547; IAGP from ClinVar PMID:17160906; 23 more
- KIF14 (kinesin family member 14): IAGP from ClinVar; IAGP from ClinVar PMID:16199547; IAGP from ClinVar PMID:28892560
- TMEM216 (transmembrane protein 216): IAGP from ClinVar PMID:16199547; IAGP from ClinVar PMID:17576681; IAGP from ClinVar PMID:19763152; 6 more
- KIAA0586 (KIAA0586): IAGP from ClinVar; IAGP from ClinVar PMID:20301500; IAGP from ClinVar PMID:25741868; 2 more
- B9D1 (B9 domain containing 1): IAGP from ClinVar; IAGP from ClinVar PMID:16199547; IAGP from ClinVar PMID:17576681; 6 more
- B9D2 (B9 domain containing 2): IAGP from ClinVar; IAGP from ClinVar PMID:25741868; IAGP from ClinVar PMID:26092869; 1 more
- TMEM231 (transmembrane protein 231): IAGP from ClinVar; IAGP from ClinVar PMID:16199547; IAGP from ClinVar PMID:23012439; 1 more
- CPLANE1 (ciliogenesis and planar polarity effector complex subunit 1): IAGP from ClinVar; IAGP from ClinVar PMID:10488899; IAGP from ClinVar PMID:21679365; 8 more
- TCTN2 (tectonic family member 2): IAGP from ClinVar; IAGP from ClinVar PMID:16199547; IAGP from ClinVar PMID:17576681; 7 more
- CEP104 (centrosomal protein 104): IAGP from ClinVar; IAGP from ClinVar PMID:16199547; IAGP from ClinVar PMID:25741868; 1 more
- CC2D2A (coiled-coil and C2 domain containing 2A): IAGP from ClinVar PMID:16199547; IAGP from ClinVar PMID:17576681; IAGP from ClinVar PMID:18414213; 15 more
- MKS1 (MKS transition zone complex subunit 1): IAGP from ClinVar PMID:16199547; IAGP from ClinVar PMID:16415886; IAGP from ClinVar PMID:17397051; 8 more
- TCTN1 (tectonic family member 1): IAGP from ClinVar; IAGP from ClinVar PMID:16199547; IAGP from ClinVar PMID:17576681; 3 more
- TXNDC15 (thioredoxin domain containing 15): IAGP from ClinVar PMID:25741868
- OFD1 (OFD1 centriole and centriolar satellite protein): IAGP from ClinVar; IAGP from ClinVar PMID:11179005; IAGP from ClinVar PMID:16199547; 10 more
- ARL13B (ARF like GTPase 13B): IAGP from ClinVar; IAGP from ClinVar PMID:18674751; IAGP from ClinVar PMID:23153492; 1 more
- TMEM237 (transmembrane protein 237): IAGP from ClinVar; IAGP PMID:22152675; IAGP from ClinVar PMID:24033266
- HEATR6 (HEAT repeat containing 6): IAGP from ClinVar PMID:28492532
- TCTN3 (tectonic family member 3): IAGP from ClinVar; IAGP from ClinVar PMID:16199547; IAGP from ClinVar PMID:22883145; 1 more
- IFT74 (intraflagellar transport 74): IAGP from ClinVar PMID:28492532
- RCOR1 (REST corepressor 1): IAGP from ClinVar PMID:26489029
- AHI1 (Abelson helper integration site 1): IAGP from ClinVar; IAGP from ClinVar PMID:15322546; IAGP from ClinVar PMID:16155189; 11 more
- NPHP3-ACAD11 (NPHP3-ACAD11 readthrough (NMD candidate)): IAGP from ClinVar PMID:18371931; IAGP from ClinVar PMID:23559409; IAGP from ClinVar PMID:25741868
- IFT172 (intraflagellar transport 172): IAGP from ClinVar PMID:24140113
- CEP41 (centrosomal protein 41): IAGP from ClinVar PMID:25741868
- INPP5E (inositol polyphosphate-5-phosphatase E): IAGP from ClinVar; IAGP from ClinVar PMID:15786477; IAGP from ClinVar PMID:16199547; 11 more
- C2CD3 (C2 domain containing 3 centriole elongation regulator): IAGP from ClinVar PMID:25741868; IAGP from ClinVar PMID:26092869
- IFT38 (intraflagellar transport 38): IAGP from ClinVar PMID:28492532; IAGP from ClinVar PMID:28679688
- ZIC1 (Zic family zinc finger 1): ISS from MouseDO
- PIBF1 (progesterone immunomodulatory binding factor 1): IAGP from ClinVar; IAGP from ClinVar PMID:26167768
- LOC130061271: IAGP from ClinVar PMID:28492532

Genes annotated directly: IAGP from ClinVar (13):
- SLIT3 (slit guidance ligand 3)
- KANK1 (KN motif and ankyrin repeat domains 1)
- SOX8 (SRY-box transcription factor 8)
- NOS1 (nitric oxide synthase 1)
- LRRC34 (leucine rich repeat containing 34)
- PLK4 (polo like kinase 4)
- TMEM17 (transmembrane protein 17)
- NIN (ninein)
- WDR48 (WD repeat domain 48)
- CBY1 (chibby 1, beta catenin antagonist)
- TMEM138 (transmembrane protein 138)
- IL12RB2 (interleukin 12 receptor subunit beta 2)
- ESR2 (estrogen receptor 2)

Further genes annotated to more specific terms (32):
- RLIG1 (RNA 5'-phosphate and 3'-OH ligase 1)
- PKD2 (polycystin 2, transient receptor potential cation channel)
- SCN4A (sodium voltage-gated channel alpha subunit 4)
- LSM7 (LSM7 homolog, U6 small nuclear RNA and mRNA degradation associated)
- SMAD6 (SMAD family member 6)
- ZNF423 (zinc finger protein 423)
- LOC129389274
- TTC21B (tetratricopeptide repeat domain 21B)
- PDE6D (phosphodiesterase 6D)
- MICALL2 (MICAL like 2)
- PDIA6 (protein disulfide isomerase family A member 6)
- TBC1D32 (TBC1 domain family member 32)
- CSPP1 (centrosome and spindle pole associated protein 1)
- ARHGAP29 (Rho GTPase activating protein 29)
- FAM149B1 (family with sequence similarity 149 member B1)
- TMSB4X (thymosin beta 4 X-linked)
- LOC126863212
- NRP1 (neuropilin 1)
- SUFU (SUFU negative regulator of hedgehog signaling)
- PARP6 (poly(ADP-ribose) polymerase family member 6)
- KATNIP (katanin interacting protein)
- TMEM218 (transmembrane protein 218)
- GLIS2 (GLIS family zinc finger 2)
- NPHP4 (nephrocystin 4)
- KIF7 (kinesin family member 7)
- PKD1 (polycystin 1, transient receptor potential channel interacting)
- CEP120 (centrosomal protein 120)
- RPGRIP1 (RPGR interacting protein 1)
- CRB2 (crumbs cell polarity complex component 2)
- FTO (FTO alpha-ketoglutarate dependent dioxygenase)
- ARL3 (ARF like GTPase 3)
- MCM8 (minichromosome maintenance 8 homologous recombination repair factor)
